Gene list: b cell deficiency
Species: Homo sapiens
Database: Harmonizome dataset GWASdb SNP-Disease Associations
Description: A primary immunnodeficiency disease that is caused by a lack of infection-fighting antibody producing B cells (immunoglobulins) or B cells that are not functioning properly. (Human Disease Ontology, DOID_2115)
Link: http://jjwanglab.org/gwasdb/gwasdb2/gwasdb2/go_trait/DOID:2115
Set type: disease
Association: gene-disease associations by manual GWAS curation
Measurement: genetic association by data aggregation from genome-wide association and other genetic association studies

Genes (236):
HLA-DQA1, FCER1A, IL13, TNFSF13, TNFRSF13B, STAT6, ACKR1, IFIH1, ABCG1, GLIS3, CDH23, CNTN4, CDK14, HAVCR1, RAD50, FGF14, MAN1C1, SNX31, IL4R, CACNA1C, SRPX, LINC00299, CLEC16A, LAMB4, HLA-A,
LRP1, HLA-DPA1, ZBTB39, WWP2, B4GALT1, LPP, DGKZ, UBE2R2, PNPLA6, TRPM3, COL26A1, ITGA11, CRACR2A, MICAL2, SUCLG2, CARINH, FAS, CTNND2, SHC4, SIK2, ANGPT2, UBAP2, HLA-H, POLR1HASP, HLA-DPB1,
SLC19A4P, HLA-J, AGBL1, PRPH2, DMD, CSMD2, HDAC4, CASR, NRCAM, HSF2BP, HLA-DQB1, MSI2, TBC1D1, FOXP1, MICA, DOT1L, RBFOX1, TBC1D31, PCDH15, AKIRIN2, CD86, SRBD1, CARD14, MAK, IL40,
TRIM26, LRP1B, LAMC3, NRP1, PPP2R2B, PPP2R1B, CDH11, FMN2, GABRR2, CSTA, HK2, RFC3, LOC440600, MTCL1, ITGB2, SHROOM3, MYH13, MAP2, EDAR, FAM162A, FAXC, ECT2L, IRF8, HCG9, TMPRSS7,
DRD2, CDK6, TIMMDC1, CNTNAP2, CD80, MACROD2, C15orf40, GSK3B, LVRN, KCNIP1, OR10J1, RELN, ASTL, AAA1, ST6GALNAC3, GDE1, RORA, ETV5, PARP9, PTPDC1, CFTR, KIF26B, RAC2, ADGRB1, PTPRG,
AHI1, P2RX7, ARHGAP31, TRIM31, SRL, PLCB1, SETBP1, CADM3, CELF1, FGGY, DOCK2, GRM5, SORCS2, MAP6D1, OSBPL10, ZNF622, KPNA1, UBE2Q1, ZNF664-RFLNA, MTARC1, TK1, RYR3, LRP6, PDE4D, MYO18B,
FOXN3, CSMD1, LETMD1, DACH2, RAB11FIP4, ZNF185, PHACTR2, CAMKMT, DNMBP, ARHGAP30, RBM42, RHBG, CD46, PPFIA2, FAM167A, MMP27, ST6GAL1, CCDC50, COPS9, GUCD1, ZFHX3, CNTN6, C1orf87, RELL1, NCAM1,
ARHGAP21, DCUN1D1, PDE1A, CDC50CP, GREM2, KLHL38, CHD6, LOC646736, GXYLT1, ELL, NUB1, TACR1, SLC13A3, RSU1, SULF2, TPRG1, MAGI2, TECR, DYSF, SORBS2, NKAIN2, GRM7, APCDD1L, FBLN1, CHODL,
LRP4, PTPRZ1, TULP4, MRPL53, CLHC1, MOGS, B3GLCT, CARMIL1, PCLO, RRP1B, NALCN, HMGCLL1, TTC39B, MYO5C, KCTD14, LPCAT1, MYT1L, SLIT2, CHL1, PRDM11, DEPTOR, RAD51B, INPP4B, IYD, ZBTB20,
SPRED2, ADARB2, MUC22, GRIK4, BTBD8, DNAH14, TIAM1, ATP8A1, PLG, WWOX, UBQLNL
